Relations of Homo sapiens TRBC2 in curated interaction databases, through Pathway Commons

TRBC2 interacts with ZAP70 (BioGRID) [PMID 30863395].
TRBC2 is in a complex with CD247 (IntAct) [PMID 14681455, 29789755, 31461748]; CD3D (IntAct) [PMID 14681455, 29789755, 31461748]; CD3E (IntAct) [PMID 14681455, 29789755, 31461748]; CD3G (IntAct) [PMID 14681455, 29789755, 31461748]; TRAC (IntAct) [PMID 14681455, 29789755, 31461748].